20035825-TableS5a
Homo sapiens, Harmonizome dataset GeneSigDB Published Gene Signatures

Study: PMID:20035825
Link: http://genesigdb.org/genesigdb/signaturedetail.jsp?signatureId=20035825-TableS5a
Set type: PubMedID
Association: gene-PubMedID associations by PubMedID of publication reporting gene signature
Measurement: association by data aggregation

Genes (50):
ADAMTS15, AQP10, ATP2C2, CABP7, CEP126, CILP2, CNGB1, CYP1A1, CYP2E1, CYP7A1, DIPK2B, DKKL1, DMRTC1, EPB41L4B, FOLH1, FOLR2, GIPR, GNAZ, GYPC, HEMK1, HIF3A, KIF3B, LRRC36, MUCL3, PDGFRA,
PIK3AP1, PLA2G3, PPP1R14C, PSORS1C2, RASAL1, RASAL3, RASIP1, RPL9, SEC61A2, SEMA6A, SERINC2, SPRR2D, ST6GALNAC1, SYT5, SYT9, TAS2R50, TCL1A, TMEM35A, TMPRSS2, TMT1A, TRIM49, TTC21B, WDR19, ZDHHC15, ZFP41
